microRNA set: hemidesmosome assembly (GO:0031581)
Species: Homo sapiens
Database: miEAA, GO Annotations indirect mature

microRNAs (163):
hsa-miR-107, hsa-miR-5047, hsa-miR-3973, hsa-miR-1-3p, hsa-miR-20a-5p, hsa-miR-1293, hsa-miR-497-5p, hsa-miR-4447, hsa-miR-103a-3p, hsa-miR-6835-3p, hsa-miR-875-3p, hsa-miR-1296-3p, hsa-miR-6768-3p, hsa-miR-106b-5p, hsa-miR-371b-5p, hsa-miR-615-3p, hsa-miR-608, hsa-miR-6742-5p, hsa-miR-3130-3p, hsa-miR-6838-5p, hsa-miR-15b-5p, hsa-miR-370-3p, hsa-miR-4529-5p, hsa-miR-3187-3p, hsa-miR-4658,
hsa-miR-4481, hsa-miR-548av-5p, hsa-miR-93-5p, hsa-miR-491-5p, hsa-miR-4676-3p, hsa-miR-524-5p, hsa-miR-193b-3p, hsa-miR-3190-5p, hsa-miR-10a-5p, hsa-miR-892b, hsa-miR-4460, hsa-miR-4745-5p, hsa-miR-527, hsa-miR-6880-5p, hsa-miR-1301-3p, hsa-miR-4472, hsa-miR-20b-5p, hsa-miR-1266-5p, hsa-miR-372-5p, hsa-miR-190a-3p, hsa-miR-10b-5p, hsa-miR-155-5p, hsa-miR-2467-3p, hsa-miR-6752-5p, hsa-miR-6795-5p,
hsa-miR-452-5p, hsa-miR-545-3p, hsa-miR-1827, hsa-miR-6790-5p, hsa-miR-4487, hsa-miR-153-3p, hsa-miR-140-5p, hsa-miR-7-5p, hsa-miR-136-5p, hsa-miR-4433a-3p, hsa-miR-4257, hsa-miR-3612, hsa-miR-216a-5p, hsa-miR-4433b-3p, hsa-miR-3160-3p, hsa-miR-192-5p, hsa-miR-553, hsa-miR-127-5p, hsa-miR-892c-3p, hsa-miR-4255, hsa-miR-7847-3p, hsa-miR-323a-5p, hsa-miR-6882-3p, hsa-miR-769-3p, hsa-miR-4518,
hsa-miR-193a-3p, hsa-miR-6887-5p, hsa-miR-558, hsa-miR-16-5p, hsa-miR-335-5p, hsa-miR-6847-5p, hsa-miR-3174, hsa-miR-500a-3p, hsa-miR-518a-5p, hsa-miR-4484, hsa-miR-218-5p, hsa-miR-205-5p, hsa-miR-495-5p, hsa-miR-5089-3p, hsa-miR-1909-3p, hsa-miR-7156-3p, hsa-miR-4791, hsa-miR-15a-5p, hsa-miR-6782-5p, hsa-miR-203b-5p, hsa-miR-29b-3p, hsa-miR-6842-5p, hsa-miR-30a-5p, hsa-miR-373-5p, hsa-miR-448,
hsa-miR-424-5p, hsa-miR-548p, hsa-miR-574-5p, hsa-miR-363-5p, hsa-miR-6745, hsa-miR-371a-5p, hsa-miR-7110-5p, hsa-miR-6835-5p, hsa-miR-6808-5p, hsa-miR-6804-5p, hsa-miR-92a-3p, hsa-miR-4483, hsa-miR-4768-3p, hsa-miR-5011-5p, hsa-miR-1468-3p, hsa-miR-6893-3p, hsa-miR-4443, hsa-miR-6722-3p, hsa-miR-616-5p, hsa-miR-922, hsa-miR-6884-3p, hsa-miR-6854-5p, hsa-miR-432-5p, hsa-miR-485-3p, hsa-miR-484,
hsa-miR-8063, hsa-miR-4520-3p, hsa-miR-32-5p, hsa-miR-17-5p, hsa-miR-3201, hsa-miR-6796-5p, hsa-miR-548k, hsa-miR-142-3p, hsa-miR-98-5p, hsa-miR-6803-5p, hsa-miR-3659, hsa-miR-29c-3p, hsa-miR-6804-3p, hsa-miR-26a-5p, hsa-miR-4662a-5p, hsa-miR-6718-5p, hsa-miR-4651, hsa-miR-519d-3p, hsa-miR-548an, hsa-miR-8054, hsa-miR-6751-5p, hsa-miR-195-5p, hsa-miR-6893-5p, hsa-miR-3151-5p, hsa-miR-3978,
hsa-miR-6885-5p, hsa-miR-539-3p, hsa-miR-3119, hsa-miR-7109-5p, hsa-miR-4766-5p, hsa-miR-328-5p, hsa-miR-3664-3p, hsa-miR-940, hsa-miR-143-3p, hsa-miR-520d-5p, hsa-miR-124-3p, hsa-miR-650, hsa-miR-215-5p
